chemokine receptor activity
Danio rerio, Gene Ontology annotations

Combining with a chemokine, and transmitting the signal from one side of the membrane to the other to initiate a change in cell activity. Chemokines are a family of small chemotactic cytokines; their name is derived from their ability to induce directed chemotaxis in nearby responsive cells. All chemokines possess a number of conserved cysteine residues involved in intramolecular disulfide bond formation. Some chemokines are considered pro-inflammatory and can be induced during an immune response to recruit cells of the immune system to a site of infection, while others are considered homeostatic and are involved in controlling the migration of cells during normal processes of tissue maintenance or development. Chemokines are found in all vertebrates, some viruses and some bacteria.

Identifier: GO:0004950
Parent terms: is a G protein-coupled chemoattractant receptor activity; is a cytokine receptor activity
Child terms with annotated genes: C-C chemokine receptor activity (23); C-X-C chemokine receptor activity (3)
Aspect: molecular function
Evidence codes: IEA electronic annotation

Genes annotated directly: enables, IEA (18):
ccr12a cxcr3.1 ccr9b ackr4a ccr12b.1 ccr9a ackr4b xcr1a.1 si:cabz01093077.1 ccr11.1 ccr8.2 cxcr5 si:ch211-207g17.3 ccr6a ccr12b.2 xcr1b.1 ccr2 ccr8.1

Further genes annotated to more specific terms (12):
- ackr3a (atypical chemokine receptor 3a)
- cxcr2 (C-X-C motif chemokine receptor 2)
- cxcr3.2 (C-X-C motif chemokine receptor 3, tandem duplicate 2)
- gpr75 (G protein-coupled receptor 75)
- rxfp3.3a3 (relaxin family peptide receptor 3.3a3)
- cxcr1 (C-X-C motif chemokine receptor 1)
- ccr6b (C-C motif chemokine receptor 6b)
- rxfp3.3a1 (relaxin family peptide receptor 3.3a1)
- rxfp3.2a (relaxin family peptide receptor 3.2a)
- rxfp3.3a2 (relaxin family peptide receptor 3.3a2)
- xcr1b.3 (chemokine (C motif) receptor 1b, duplicate 3)
- cxcr3.3 (chemokine (C-X-C motif) receptor 3, tandem duplicate 3)
